Progenitor cells, Liver
Homo sapiens, singleCellBase

Subtypes: Hepatic progenitor cells-like cells; Multipotent progenitors (mpps)
Papers: Tumor Cell Biodiversity Drives Microenvironmental Reprogramming in Liver Cancer | m6_ RNA Methylation Maintains Hematopoietic Stem Cell Identity and Symmetric Commitment
Tissue: Liver

Markers, PMID 31588021 (5):
- ALDH1A1 (aldehyde dehydrogenase 1 family member A1)
- CD24 (CD24 molecule)
- EPCAM (epithelial cell adhesion molecule)
- KRT19 (keratin 19)
- PROM1 (prominin 1)

Markers, PMID 31412241 (3):
CD48, LCK, SLAMF1
